microRNA set: axon extension (GO:0048675)
Species: Mus musculus
Database: miEAA, GO Annotations indirect mature

microRNAs (118):
- mmu-miR-105
- mmu-miR-590-5p
- mmu-miR-34b-5p
- mmu-miR-208a-3p
- mmu-miR-5104
- mmu-let-7d-5p
- mmu-miR-693-5p
- mmu-miR-377-3p
- mmu-miR-17-5p
- mmu-miR-206-3p
- mmu-miR-450b-5p
- mmu-miR-146a-5p
- mmu-miR-21a-5p
- mmu-miR-466l-5p
- mmu-miR-149-5p
- mmu-miR-344d-3p
- mmu-miR-200b-3p
- mmu-miR-5101
- mmu-miR-362-5p
- mmu-miR-204-5p
- mmu-miR-669b-5p
- mmu-miR-30d-5p
- mmu-miR-344e-3p
- mmu-miR-742-3p
- mmu-miR-205-5p
- mmu-miR-124-3p
- mmu-miR-30a-5p
- mmu-miR-223-3p
- mmu-miR-425-5p
- mmu-miR-340-5p
- mmu-miR-592-5p
- mmu-miR-669e-5p
- mmu-miR-452-5p
- mmu-miR-1960
- mmu-miR-150-5p
- mmu-miR-5128
- mmu-miR-1a-3p
- mmu-miR-466o-3p
- mmu-miR-133a-3p
- mmu-miR-709
- mmu-miR-466q
- mmu-miR-194-5p
- mmu-miR-541-5p
- mmu-miR-694
- mmu-miR-3470a
- mmu-miR-3064-3p
- mmu-miR-665-3p
- mmu-miR-1192
- mmu-miR-125b-1-3p
- mmu-miR-1943-5p
- mmu-miR-132-3p
- mmu-miR-1933-3p
- mmu-miR-329-3p
- mmu-let-7b-5p
- mmu-miR-324-3p
- mmu-miR-19b-3p
- mmu-miR-5125
- mmu-miR-291b-3p
- mmu-miR-3067-5p
- mmu-miR-344-3p
- mmu-miR-3572-3p
- mmu-miR-190a-5p
- mmu-miR-9-5p
- mmu-miR-669f-3p
- mmu-miR-467f
- mmu-miR-431-5p
- mmu-miR-669k-3p
- mmu-miR-34a-5p
- mmu-miR-675-3p
- mmu-miR-677-5p
- mmu-miR-302c-3p
- mmu-miR-23a-3p
- mmu-miR-211-5p
- mmu-miR-381-3p
- mmu-miR-2183
- mmu-miR-466m-3p
- mmu-miR-706
- mmu-miR-669c-3p
- mmu-miR-758-3p
- mmu-miR-466k
- mmu-miR-208b-3p
- mmu-miR-134-5p
- mmu-miR-7b-5p
- mmu-miR-499-5p
- mmu-miR-3058-5p
- mmu-miR-297a-5p
- mmu-miR-669h-3p
- mmu-miR-301b-3p
- mmu-miR-34c-5p
- mmu-miR-466d-3p
- mmu-miR-214-3p
- mmu-miR-129-5p
- mmu-miR-410-3p
- mmu-miR-466a-3p
- mmu-miR-3097-5p
- mmu-miR-466h-3p
- mmu-miR-155-5p
- mmu-miR-136-5p
- mmu-miR-128-3p
- mmu-miR-181a-5p
- mmu-miR-3074-2-3p
- mmu-miR-669n
- mmu-miR-374b-5p
- mmu-miR-29a-3p
- mmu-miR-26a-5p
- mmu-miR-466d-5p
- mmu-miR-15a-5p
- mmu-miR-369-3p
- mmu-miR-3110-5p
- mmu-miR-212-3p
- mmu-miR-34b-3p
- mmu-miR-466i-5p
- mmu-miR-466f-3p
- mmu-miR-1249-3p
- mmu-miR-362-3p
- mmu-miR-495-3p
- mmu-miR-200a-3p
- mmu-miR-686
